# decreased transcription during vegetative growth

Organism: Schizosaccharomyces pombe
Source: PomBase single-locus phenotype annotations

A cellular process phenotype observed in the vegetative growth phase of the life cycle in which transcription occurs to a lower extent than normal. All genes, or a specific subset of genes, may be affected.

Genes whose perturbation gives this phenotype (14):
- thi1 (DNA-binding transcription factor Thi1): thi1delta (deletion, reporter gene assay) PMID:8163491
- cgs1 (cAMP-dependent protein kinase regulatory subunit Cgs1): cgs1-1 (unknown, Not assayed or wild type, transcript expression level) PMID:1849107
- lam2 (guanyl-nucleotide exchange factor Lam2): lam2delta (deletion, reporter gene assay) PMID:27227887
- rps2501 (40S ribosomal protein eS25): rps2501(promoter-45--38) (partial_nucleotide_deletion, Not assayed or wild type, reporter gene assay) PMID:27902423
- ubr11 (ubiquitin-protein ligase E3 Ubr11): ubr11delta (deletion, Other) PMID:22226946
- trz2 (3'-tRNA-processing endonuclease Trz2): trz2(promoter-110--54) (partial_nucleotide_deletion, Not assayed or wild type, reporter gene assay) PMID:27902423
- cig2 (G1/S-specific B-type cyclin Cig2): cig2delta-147--44 (partial_nucleotide_deletion, Not assayed or wild type, transcript expression level) PMID:11781565
- gtr2 (RagC/D GTPase Gtr2): gtr2delta (deletion, reporter gene assay) PMID:27227887
- tra2 (phosphatidylinositol kinase-like protein Tra2): tra2-CKO (wild_type, Knockdown, transcript expression level) PMID:31748520
- trx2 (thioredoxin Trx2): trx2delta (deletion, transcript expression level) PMID:18849471
- atf1 (Atf-CREB family transcription factor Atf1): atf1delta (deletion, quantitative PCR) PMID:24224056
- spt20 (SAGA complex subunit Spt20): spt20delta (deletion, transcript expression level) PMID:31748520; spt20-HITd (partial_amino_acid_deletion, Not assayed or wild type, transcript expression level) PMID:31748520
- pcr1 (DNA-binding transcription factor Pcr1): pcr1delta (deletion, quantitative PCR) PMID:24224056
- tra1 (SAGA complex, phosphatidylinositol pseudokinase subunit Tra1): tra1delta (deletion, transcript expression level) PMID:31748520; tra1delta (deletion, transcript expression level) PMID:34686329; tra1-AA (amino_acid_mutation, Not assayed or wild type, transcript expression level) PMID:34686329; 1 more

Further genes annotated to more specific terms (70):
gcn5, eme1, sua7, ubc14, pac1, fil1, shu1, elp1, hht2, pka1, rpl1101, cmk1, ncs1, arp8, dis3, rpl3703, tor1, cbp1, mtq2, rst2, pmk1, kti12, thi5, nht1, sty1,
rna14, sre1, ies2, pck2, cch1, pht1, cdc10, ssp2, ctf1, rps2801, prz1, rpa49, tfs1, yam8, hhp2, rad24, elp6, abc3, spt5, ser2, pol5, rrp6, mms19, tom70, msn5,
top2, iec3, ies4, arp5, rep2, elp4, cid14, cdk9, cft1, res2, frp1, mkh1, trm112, caa1, pek1, ies6, dhp1, rpl2702, ofd1, rad25

Identifier: FYPO:0000781
Synonyms: reduced transcription during vegetative growth
Parent terms: is a decreased transcription; is a abnormal transcription during vegetative growth; is a abnormal regulation of transcription during vegetative growth
Child terms with annotated genes: abolished transcription during vegetative growth (6); decreased transcription during iron starvation (3); decreased transcription during cellular response to calcium ion (8); decreased rRNA transcription (5); decreased transcription from RNA polymerase II promoter during vegetative growth (48); decreased transcription during mitosis (1); decreased termination of RNA polymerase II transcription (8); decreased transcription during cellular response to hydroxyurea (1); decreased transcription from STREP promoter (1)
